# PPP4R1-AS1

Organism: Homo sapiens
Source: Enrichr library lncHUB lncRNA Co-Expression
Set type: genes whose expression correlates most with the named gene across public RNA-seq samples
Resource: https://amp.pharm.mssm.edu/lnchub/

Genes (100):
- AURKAIP1 (aurora kinase A interacting protein 1)
- B3GALT6 (beta-1,3-galactosyltransferase 6)
- BACC1 (BPTF associated chromatin complex component 1)
- BAD (BCL2 associated agonist of cell death)
- BCL7C (BAF chromatin remodeling complex subunit BCL7C)
- BRICD5 (BRICHOS domain containing 5)
- C1orf122 (chromosome 1 open reading frame 122)
- C1orf50 (chromosome 1 open reading frame 50)
- CATSPERH (catsper channel auxiliary subunit eta)
- CCDC12 (coiled-coil domain containing 12)
- CCDC142 (coiled-coil domain containing 142)
- CCDC24 (coiled-coil domain containing 24)
- CHCHD1 (coiled-coil-helix-coiled-coil-helix domain containing 1)
- CHCHD5 (coiled-coil-helix-coiled-coil-helix domain containing 5)
- CHLSN (cholesin)
- CHRNE (cholinergic receptor nicotinic epsilon subunit)
- CLBA1 (clathrin binding box of aftiphilin containing 1)
- COA8 (cytochrome c oxidase assembly factor 8)
- COPS9 (COP9 signalosome subunit 9)
- DALRD3 (DALR anticodon binding domain containing 3)
- DNLZ (DNL-type zinc finger)
- DPM2 (dolichyl-phosphate mannosyltransferase subunit 2, regulatory)
- DPM3 (dolichyl-phosphate mannosyltransferase subunit 3, regulatory)
- DYNLT2B (dynein light chain Tctex-type 2B)
- EDF1 (endothelial differentiation related factor 1)
- ELOB (elongin B)
- EMC9 (ER membrane protein complex subunit 9)
- ENKD1 (enkurin domain containing 1)
- FAM174C (family with sequence similarity 174 member C)
- FASTK (Fas activated serine/threonine kinase)
- FDX2 (ferredoxin 2)
- FKBP2 (FKBP prolyl isomerase 2)
- FKBPL (FKBP prolyl isomerase like)
- FMC1 (formation of mitochondrial complex V assembly factor 1)
- FSCN3 (fascin actin-bundling protein 3)
- GADD45GIP1 (GADD45G interacting protein 1)
- IFT43 (intraflagellar transport 43)
- INAFM1 (InaF motif containing 1)
- JMJD8 (jumonji domain containing 8)
- JOSD2 (Josephin domain containing 2)
- LAMTOR2 (late endosomal/lysosomal adaptor, MAPK and MTOR activator 2)
- LAMTOR4 (late endosomal/lysosomal adaptor, MAPK and MTOR activator 4)
- LBHD1 (LBH domain containing 1)
- LENG1 (leukocyte receptor cluster member 1)
- LSMEM2 (leucine rich single-pass membrane protein 2)
- MBLAC1 (metallo-beta-lactamase domain containing 1)
- MICOS13 (mitochondrial contact site and cristae organizing system subunit 13)
- MRPL27 (mitochondrial ribosomal protein L27)
- MRPL28 (mitochondrial ribosomal protein L28)
- MRPL52 (mitochondrial ribosomal protein L52)
- MRPL53 (mitochondrial ribosomal protein L53)
- MRPS24 (mitochondrial ribosomal protein S24)
- MYL5 (myosin light chain 5)
- MZT2B (mitotic spindle organizing protein 2B)
- NAA38 (N-alpha-acetyltransferase 38, NatC auxiliary subunit)
- NDUFA11 (NADH:ubiquinone oxidoreductase subunit A11)
- NDUFA13 (NADH:ubiquinone oxidoreductase subunit A13)
- NDUFA3 (NADH:ubiquinone oxidoreductase subunit A3)
- NDUFAF8 (NADH:ubiquinone oxidoreductase complex assembly factor 8)
- NDUFB1 (NADH:ubiquinone oxidoreductase subunit B1)
- NDUFB10 (NADH:ubiquinone oxidoreductase subunit B10)
- NDUFS8 (NADH:ubiquinone oxidoreductase core subunit S8)
- NME3 (NME/NM23 nucleoside diphosphate kinase 3)
- NR2C2AP (nuclear receptor 2C2 associated protein)
- NT5C (5', 3'-nucleotidase, cytosolic)
- NUDT22 (nudix hydrolase 22)
- OXLD1 (oxidoreductase like domain containing 1)
- PAXX (PAXX non-homologous end joining factor)
- PET100 (PET100 cytochrome c oxidase chaperone)
- PEX39 (peroxisomal biogenesis factor 39)
- PFN4 (profilin family member 4)
- PHPT1 (phosphohistidine phosphatase 1)
- POLR2J (RNA polymerase II subunit J)
- POLR2L (RNA polymerase II, I and III subunit L)
- PPP1R35 (protein phosphatase 1 regulatory subunit 35)
- PSMG3 (proteasome assembly chaperone 3)
- RAD9A (RAD9 checkpoint clamp component A)
- RFXANK (regulatory factor X associated ankyrin containing protein)
- RNF181 (ring finger protein 181)
- STX8 (syntaxin 8)
- STYXL1 (serine/threonine/tyrosine interacting like 1)
- SURF2 (surfeit 2)
- SWI5 (SWI5 homologous recombination repair protein)
- TMEM134 (transmembrane protein 134)
- TMEM219 (transmembrane protein 219)
- TMEM42 (transmembrane protein 42)
- TPRA1 (transmembrane protein adipocyte associated 1)
- TSR3 (TSR3 ribosome maturation factor)
- TZMP1 (transition zone microprotein 1)
- UBXN11 (UBX domain protein 11)
- UQCC3 (ubiquinol-cytochrome c reductase complex assembly factor 3)
- UQCC5 (ubiquinol-cytochrome c reductase complex assembly factor 5)
- UQCR10 (ubiquinol-cytochrome c reductase, complex III subunit X)
- URGCP-MRPS24 (URGCP-MRPS24 readthrough)
- ZMAT5 (zinc finger matrin-type 5)
- ZNF524 (zinc finger protein 524)
- ZNF593 (zinc finger protein 593)
- ZNF688 (zinc finger protein 688)
- ZNHIT1 (zinc finger HIT-type containing 1)
- ZNHIT2 (zinc finger HIT-type containing 2)
